Disease: conjunctivochalasis
Species: Homo sapiens
Database: Rat Genome Database disease ontology annotations
Description: A conjunctival disease characterized by the presence of excess folds of the conjunctiva located between the globe of the eye and the eye-lid margin.
Identifier: DOID:4250
Parent terms: is a conjunctival disease
Evidence codes: IEP expression pattern

Genes annotated directly (3):
- GSTP1 (glutathione S-transferase pi 1): IEP PMID:20861728
- MMP3 (matrix metallopeptidase 3): IEP PMID:20019361
- MMP9 (matrix metallopeptidase 9): IEP PMID:20019361
